Organism: Mus musculus
Source: Alliance of Genome Resources disease annotations
Evidence codes: IEA electronic annotation

Associated genes (1):
- Cdt1 (chromatin licensing and DNA replication factor 1): implicated via orthology, IEA based on CDT1 (Hsa)

Disease: Meier-Gorlin syndrome 4
A Meier-Gorlin syndrome that has material basis in homozygous or compound heterozygous mutation in the CDT1 gene on chromosome 16q24.
Identifier: DOID:0080515
Synonyms: CDT1-RELATED CONDITION; MGORS4
Parent terms: is a autosomal recessive disease; is a Meier-Gorlin syndrome
